# tolerance induction

Organism: Homo sapiens
Source: Harmonizome dataset GO Biological Process Annotations 2015
Set type: biological process

A process that directly activates any of the steps required for tolerance, a physiologic state in which the immune system does not react destructively against the components of an organism that harbors it or against antigens that are introduced to it. (Gene Ontology, GO_0002507)

Genes (8):
ACOD1 CCR4 FOXJ1 FOXP3 ICOS LYN TGFB1 TNFAIP3

Link: http://amigo.geneontology.org/amigo/term/GO:0002507
